Organism: Caenorhabditis elegans
Source: WormEnrichr library GO Biological Process AutoRIF
Set type: genes linked to the term through PubMed papers that mention both

Genes (10):
daf-15 daf-16 daf-2 hsp-90 let-60 lin-1 mpk-1 mrp-1 pmk-1 skn-1

Gene list: positive regulation of MAP kinase activity (GO:0043406)
